mmu05410 Hypertrophic cardiomyopathy HCM
Mus musculus, miEAA, miRWalk Pathways mature

microRNAs (31):
mmu-let-7b-5p, mmu-miR-124-3p, mmu-miR-125b-5p, mmu-miR-136-5p, mmu-miR-142a-3p, mmu-miR-149-5p, mmu-miR-15a-5p, mmu-miR-17-5p, mmu-miR-181a-5p, mmu-miR-190a-5p, mmu-miR-19b-3p, mmu-miR-1a-3p, mmu-miR-223-3p, mmu-miR-24-3p, mmu-miR-26a-5p, mmu-miR-298-5p, mmu-miR-29b-3p, mmu-miR-301b-3p, mmu-miR-30e-5p, mmu-miR-324-3p, mmu-miR-340-5p, mmu-miR-34a-5p, mmu-miR-34b-5p, mmu-miR-34c-5p, mmu-miR-351-5p,
mmu-miR-362-5p, mmu-miR-425-5p, mmu-mir-483, mmu-miR-758-3p, mmu-miR-7b-5p, mmu-miR-9-5p
